GO0032010 phagolysosome
Homo sapiens, miEAA, miRWalk GO mature

microRNAs (2):
- hsa-miR-124-3p
- hsa-miR-335-5p
